Organism: Mus musculus
Source: Enrichr library Mouse Gene Atlas
Set type: genes expressed above or below average in a tissue or tissue sample
Resource: http://biogps.org/downloads/

Genes (166):
Nsg2, Gm10627, 1810021M19Rik, Cabin1, Stk38, Gpr68, Dgka, Rptn, C1galt1c1, Arl4c, Sema4f, Col25a1, C79468, 4930428O21Rik, 6430562O15Rik, Ap3s2, Gm15506, Bcor, Armc7, Nsa2, Shld1, 5830468F06Rik, Rabif, Arhgap9, Vmn1r41,
Gramd2b, Gid4, C130026L21Rik, Rnf138, AI661384, Ttf1, Snai3, Alkbh4, Scart2, B130034C11Rik, Saysd1, Adam10, Aebp2, A330049N07Rik, Cd6, Ubash3a, Scart1, Pitpnc1, Syt6, Gm8369, Mideas, Itgb7, Tmie, Washc3, Mrpl15,
Als2cl, D18ERTD232E, Nr2c1, Grap2, Zfp708, Dmrta1, Abtb3, Wdr89, Insm2, Cxcr6, Itgb3bp, Mettl13, Tbc1d20, Eif4g2, Gm2682, S100pbp, Insr, Pcdhb8, Art2b, AA414903, Gcn1, Ipcef1, LOC100504637, Zfp945, Ighmbp2,
Trav12n-2, 1810034E14Rik, Rps18, Zfp652, Tmem71, Cxcr3, LOC625360, Klra19, Kcnk15, Fam78a, Zfp46, Gpr15, Runx1t1, Ms4a4b, Fkbp7, Klk8, Rc3h2, Thada, Pole2, 2900011G08Rik, Adamts12, Cript, Cd96, C630004L07Rik, Klf3,
Cd247, D1Ertd83e, Mrps15, Krabd3, Txk, Pramel13os, Tbxa2r, Itgae, Tcrb-J, Gramd4, 2610035D17Rik, AU022245, Cmah, Gm12185, A130040M12Rik, Atmin, Rictor, Tesmin, Foxk1, Itk, AU022332, Il27ra, Jakmip1, 2610024D14Rik, Mamdc4,
Map4k4, Scml4, Mrpl38, Utrn, Tdrp, Lypd6b, Farsa, Lime1, Klhl22, Zfp830, 4930544L18Rik, Rae1, Tnfaip8l1, Znrf3, 1810019N24Rik, Lef1, Ms4a6b, Tet3, AU022749, Lcn4, Tsr3, Gm11346, Cd8b1, Skap1, 5430427G11Rik,
Dennd2d, 5830453J16Rik, Cd8a, Zap70, Siah1a, Adgrg5, Tapbpl, C78568, Trbv1, Sidt1, LOC100503170, Pced1b, 4933413I22Rik, Pus3, Sptlc1, Pdk1

Gene set: T-cells CD8+
